Organism: Homo sapiens
Source: Harmonizome dataset TISSUES Experimental Tissue Protein Expression Evidence Scores
Set type: tissue
Association: protein-tissue associations by integrating evidence from experimental studies
Measurement: association by data aggregation

Genes (15):
- CALM2 (calmodulin 2)
- TMSB4XP8 (TMSB4X pseudogene 8)
- VIM (vimentin)
- RPS18 (ribosomal protein S18)
- RPL41 (ribosomal protein L41)
- NUP210L (nucleoporin 210 like)
- UBC (ubiquitin C)
- APOD (apolipoprotein D)
- B2M (beta-2-microglobulin)
- S100A10 (S100 calcium binding protein A10)
- TMSB4X (thymosin beta 4 X-linked)
- RPS23 (ribosomal protein S23)
- RPL37A (ribosomal protein L37a)
- MGP (matrix Gla protein)
- TPT1 (tumor protein, translationally-controlled 1)

Set: cranial nerve
Any of several nerves that arise in pairs from the brainstem and reach the periphery through openings in the skull. There are 12 such pairs in mammals, birds, and reptiles and usually 10 pairs in amphibians and fish. (BRENDA Tissue and Enzyme Source Ontology, BTO_0001104)
